Organism: Homo sapiens
Source: Harmonizome dataset GO Biological Process Annotations 2015
Set type: biological process

Genes (391):
ABL1, ABRAXAS1, ACTL6A, ACTR5, ACTR8, ALKBH1, ALKBH2, ALKBH3, AP5S1, AP5Z1, APBB1, APEX1, APEX2, APLF, APTX, ASF1A, ASTE1, ATM, ATP23, ATR, ATRIP, ATRX, ATXN3, BABAM1, BABAM2,
BACH1, BARD1, BAZ1B, BCCIP, BLM, BRCA1, BRCA2, BRCC3, BRIP1, BTG2, CCNH, CCNO, CDC14B, CDC45, CDC5L, CDC7, CDCA5, CDK1, CDK2, CDK7, CDK9, CEP164, CETN2, CHAF1A, CHAF1B,
CHD1L, CHEK1, CHEK2, CHRNA4, CIB1, CINP, CLSPN, CRY1, CRY2, CSNK1D, CUL4A, CUL4B, DCLRE1A, DCLRE1B, DCLRE1C, DDB1, DDB2, DDX1, DMAP1, DNA2, DTL, DTX3L, EEPD1, EID3, EME1,
EME2, EMSY, ENDOV, EPC2, ERCC1, ERCC2, ERCC3, ERCC4, ERCC5, ERCC6, ERCC6L2, ERCC8, ESCO2, EXO1, EXO5, EYA1, EYA2, EYA3, EYA4, FAAP100, FAAP20, FAAP24, FAN1, FANCA, FANCB,
FANCC, FANCD2, FANCE, FANCF, FANCG, FANCI, FANCL, FANCM, FBXO6, FEN1, FOXM1, FZR1, GADD45A, GEN1, GTF2H1, GTF2H3, GTF2H4, GTF2H5, H2AC25, H2AX, HELQ, HERC2, HINFP, HLTF, HMGA2,
HMGN1, HUS1, HUS1B, HUWE1, IGHMBP2, INIP, INO80, INO80B, INO80C, INO80D, INO80E, INTS3, JMY, KASH5, KAT5, KDM2A, KIF22, KIN, LIG1, LIG3, LIG4, MAD2L2, MARF1, MBD4, MC1R,
MCM8, MCM9, MCRS1, MDC1, MEIOB, MEN1, MGME1, MGMT, MLH1, MLH3, MMS19, MMS22L, MNAT1, MORF4L1, MORF4L2, MPG, MRE11, MSH2, MSH3, MSH4, MSH5, MSH6, MTA1, MTOR, MUM1,
MUS81, MUTYH, NABP1, NABP2, NBN, NCOA6, NEIL1, NEIL2, NEIL3, NEXMIF, NFRKB, NHEJ1, NONO, NPM1, NSMCE1, NSMCE2, NSMCE3, NSMCE4A, NTHL1, NUDT1, OGG1, OTUB1, PALB2, PARP1, PARP2,
PARP3, PARP4, PARP9, PARPBP, PAXIP1, PAXX, PCLAF, PCNA, PIF1, PMS1, PMS2, PNKP, POLA1, POLB, POLD1, POLD2, POLD3, POLD4, POLE, POLE2, POLG2, POLH, POLI, POLK, POLL,
POLM, POLN, POLQ, POLR2A, POLR2B, POLR2C, POLR2D, POLR2E, POLR2F, POLR2G, POLR2H, POLR2I, POLR2J, POLR2K, POLR2L, PPP5C, PRIMPOL, PRKDC, PRMT6, PRPF19, PSMD14, PSME4, PTTG1, RAD1, RAD17,
RAD18, RAD21, RAD21L1, RAD23A, RAD23B, RAD50, RAD51, RAD51AP1, RAD51B, RAD51C, RAD51D, RAD52, RAD54B, RAD54L, RAD9A, RAD9B, RBBP8, RBX1, RDM1, REC8, RECQL, RECQL4, RECQL5, REV1, REV3L,
RFC1, RFC2, RFC3, RFC4, RFC5, RFWD3, RHNO1, RNASEH2A, RNF168, RNF8, RPA1, RPA2, RPA3, RPA4, RPAIN, RPS27A, RPS27L, RPS3, RRM2B, RTEL1, RUVBL1, RUVBL2, SEM1, SETD2, SETMAR,
SETX, SFPQ, SFR1, SHPRH, SIRT1, SLC30A9, SLX4, SMARCA5, SMARCAL1, SMARCB1, SMC1A, SMC3, SMC5, SMC6, SMG1, SMUG1, SPIDR, SPRTN, SSRP1, STRA13, STUB1, SUMO1, SUPT16H, SWI5, SWSAP1,
TAOK1, TAOK3, TCEA1, TDG, TDP1, TDP2, TENT4A, TFPT, TICRR, TNP1, TONSL, TOPBP1, TP53, TP53BP1, TP73, TREX1, TREX2, TRIM28, TRIP12, TRIP13, TRRAP, TTC5, UBA52, UBB, UBC,
UBE2A, UBE2B, UBE2D3, UBE2N, UBE2NL, UBE2T, UBE2U, UBE2V2, UBE2W, UBR5, UCHL5, UHRF1, UIMC1, UNG, UPF1, USP1, USP10, USP28, USP3, USP47, USP7, UVRAG, UVSSA, VCP, WDR33,
WDR48, WRN, XAB2, XPA, XPC, XRCC1, XRCC2, XRCC3, XRCC4, XRCC5, XRCC6, YY1, ZBTB32, ZFYVE26, ZRANB3, ZSWIM7

Gene set: dna repair
The process of restoring DNA after damage. Genomes are subject to damage by chemical and physical agents in the environment (e.g. UV and ionizing radiations, chemical mutagens, fungal and bacterial toxins, etc.) and by free radicals or alkylating agents endogenously generated in metabolism. DNA is also damaged because of errors during its replication. A variety of different DNA repair pathways have been reported that include direct reversal, base excision repair, nucleotide excision repair, photoreactivation, bypass, double-strand break repair pathway, and mismatch repair pathway. (Gene Ontology, GO_0006281)
Link: http://amigo.geneontology.org/amigo/term/GO:0006281
